Organism: Homo sapiens
Source: GTRD 20.06
Method: at least one ChIP-seq meta-cluster of the factor in the promoter, -1000 to +100 bp from the transcription start site

Bound genes (1):
ING4

Factor: ING5 (inhibitor of growth family member 5)
